protein-pyridoxal-5-phosphate linkage (GO:0018352)
Rattus norvegicus, miEAA, GO Annotations indirect mature

microRNAs (2):
rno-miR-23a-3p, rno-miR-500-3p
